hepatic duct
Danio rerio, ZFIN single-gene phenotypes, by affected structure or process

A duct that carries bile from the liver to the intestine.

Identifier: ZFA:0001100
Parent terms: is a digestive system duct; part of liver and biliary system
Child terms with annotated genes: common bile duct (9); extrahepatic duct (7)
Aspect: zebrafish anatomy

Genes whose perturbation gives this phenotype (8):
- dact2 (dishevelled binding antagonist of beta catenin 2): (hyperplastic) dact2<yu31/yu31> (AB) ZDB-PUB-200128-11
- fgf10a (fibroblast growth factor 10a): (aplastic) fgf10a<tbvbo/tbvbo> ZDB-PUB-070212-11; (decreased size) fgf10a<tbvbo/tbvbo> ZDB-PUB-070212-11; (morphology) fgf10a<tbvbo/tbvbo> ZDB-PUB-070212-11
- gpc1a (glypican 1a): (morphology) TL + MO1-gpc1a ZDB-PUB-130131-16
- her5 (hairy-related 5): (morphology) WT + MO1-her5 ZDB-PUB-080414-12; (morphology) s854Tg + MO1-her5 ZDB-PUB-080414-12
- hhex (hematopoietically expressed homeobox): (absent) hhex<zju16/zju16> ZDB-PUB-181115-13
- med12 (mediator complex subunit 12): (morphology) med12<s432/s432>; s854Tg ZDB-PUB-080414-12; (morphology) med12<s435/s435>; s854Tg ZDB-PUB-080414-12; (morphology) med12<s432/s432> ZDB-PUB-080414-12; 1 more
- onecut3a (one cut homeobox 3a): (disorganized) WT + MO2-onecut3a ZDB-PUB-071227-8; (decreased length) WT + MO2-onecut3a ZDB-PUB-071227-8; (morphology) WT + MO2-onecut3a ZDB-PUB-071227-8; 1 more
- vps51 (VPS51 subunit of GARP complex): (physical object quality) vps51<p9emcf/p9emcf> ZDB-PUB-111021-6

Further genes annotated to more specific terms (10):
cnr1, cnr2, efnb1, efnb2a, ephb3b, kl, nf2b, sav1, stk3, wnt2bb
